Organism: Homo sapiens
Source: Probes & Drugs

Targets (14):
- ALDH1A1 (aldehyde dehydrogenase 1 family member A1): biochemical pActivity 5.1
- DNAB: biochemical pActivity 5.34
- FFP: biochemical pActivity 4.6
- HPGD (15-hydroxyprostaglandin dehydrogenase): biochemical pActivity 5.1
- KMT2A (lysine methyltransferase 2A): biochemical pActivity 4.5
- L3MBTL1 (L3MBTL histone methyl-lysine binding protein 1): biochemical pActivity 5.0
- MAPT (microtubule associated protein tau): biochemical pActivity 5.15
- MEN1 (menin 1): biochemical pActivity 4.5
- PKM (pyruvate kinase M1/2): biochemical pActivity 4.8
- POLB (DNA polymerase beta): biochemical pActivity 4.85
- RAD51 (RAD51 recombinase): biochemical pActivity 5.46
- RECQL (RecQ like helicase): biochemical pActivity 4.85
- RORC (RAR related orphan receptor C): biochemical pActivity 4.65
- TGR: biochemical pActivity 5.15

Compound: PD232270
